Structure: urethra mucosa
Species: Mus musculus
Database: Alliance of Genome Resources curated wild-type expression
Identifier: EMAPA:37912
Parent terms: part of urethra
Aspect: anatomical structure

Genes expressed here (2):
- Calca (calcitonin/calcitonin-related polypeptide, alpha): (TS28, immunohistochemistry) PMID:16142452
- Trpv1 (transient receptor potential cation channel, subfamily V, member 1): (TS28, immunohistochemistry) PMID:16142452
